thymidylate synthase activity
Bos taurus, Gene Ontology annotations

Catalysis of the reaction: 5,10-methylenetetrahydrofolate + dUMP = 7,8-dihydrofolate + thymidylate.

Identifier: GO:0004799
Parent terms: is a 5,10-methylenetetrahydrofolate-dependent methyltransferase activity
Aspect: molecular function
Evidence codes: IBA biological aspect of ancestor; IEA electronic annotation; ISS sequence or structural similarity

Genes annotated directly (2):
- A0ABI0NL44: enables, IEA
- TYMS (thymidylate synthetase): enables, IEA; ISS; IBA
